# Septins (SEPTIN)

Organism: Homo sapiens
Source: HGNC gene groups

Septins are a group of highly conserved GTP binding proteins found in eukaryotes. In yeast cells, they build scaffolding to provide structural support during cell division and compartmentalize parts of the cell. Recent research in human cells suggests that septins build cages around bacterial pathogens, immobilizing the harmful microbes and preventing them from invading other cells. References: PMID:34253430.

Members (13):
- SEPTIN1 (septin 1)
- SEPTIN10 (septin 10)
- SEPTIN11 (septin 11)
- SEPTIN12 (septin 12)
- SEPTIN14 (septin 14)
- SEPTIN2 (septin 2)
- SEPTIN3 (septin 3)
- SEPTIN4 (septin 4)
- SEPTIN5 (septin 5)
- SEPTIN6 (septin 6)
- SEPTIN7 (septin 7)
- SEPTIN8 (septin 8)
- SEPTIN9 (septin 9)

Identifier: HGNC group 732
